Organism: Canis lupus familiaris
Source: miRDB v6.0
Method: targets predicted by MirTarget, scored from 50 to 100; a score above 80 is most likely real

Predicted targets, score 80 to 90 (106):
- ADAM23 (ADAM metallopeptidase domain 23)
- ATRX (ATRX chromatin remodeler)
- ATXN1 (ataxin 1)
- BSDC1 (BSD domain containing 1)
- C11H5orf24 (chromosome 11 C5orf24 homolog)
- C3AR1 (complement C3a receptor 1)
- CADM2 (cell adhesion molecule 2)
- CDCA7L (cell division cycle associated 7 like)
- CDK16 (cyclin dependent kinase 16)
- CEP41 (centrosomal protein 41)
- CFAP210 (cilia and flagella associated protein 210)
- CHKA (choline kinase alpha)
- CNEP1R1 (CTD nuclear envelope phosphatase 1 regulatory subunit 1)
- CNIH1 (cornichon family AMPA receptor auxiliary protein 1)
- CNTN1 (contactin 1)
- COL1A2 (collagen type I alpha 2 chain)
- CPEB2 (cytoplasmic polyadenylation element binding protein 2)
- DDX3X (DEAD-box helicase 3 X-linked)
- DUS2 (dihydrouridine synthase 2)
- DUSP10 (dual specificity phosphatase 10)
- DUSP5 (dual specificity phosphatase 5)
- DYNLT3 (dynein light chain Tctex-type 3)
- EFR3A (EFR3 homolog A)
- EVI5 (ecotropic viral integration site 5)
- FHL2 (four and a half LIM domains 2)
- FILIP1 (filamin A interacting protein 1)
- FKBP1A (FKBP prolyl isomerase 1A)
- FMR1 (Fragile X messenger ribonucleoprotein 1)
- FOSL2 (FOS like 2, AP-1 transcription factor subunit)
- FOXN2 (forkhead box N2)
- GATA2 (GATA binding protein 2)
- GFPT2 (glutamine-fructose-6-phosphate transaminase 2)
- GPR180 (G protein-coupled receptor 180)
- HIVEP1 (HIVEP zinc finger 1)
- IDH1 (isocitrate dehydrogenase (NADP(+)) 1)
- IRAK1 (interleukin 1 receptor associated kinase 1)
- ISCA1 (iron-sulfur cluster assembly 1)
- ITGA5 (integrin subunit alpha 5)
- ITGA6 (integrin subunit alpha 6)
- JOSD1 (Josephin domain containing 1)
- KIFBP (kinesin family binding protein)
- KNTC1 (kinetochore associated 1)
- LMBR1L (limb development membrane protein 1 like)
- LONRF3 (LON peptidase N-terminal domain and ring finger 3)
- LYST (lysosomal trafficking regulator)
- MAPK8 (mitogen-activated protein kinase 8)
- MFHAS1 (multifunctional ROCO family signaling regulator 1)
- MTMR9 (myotubularin related protein 9)
- MYCBP2 (MYC binding protein 2)
- NEFL (neurofilament light chain)
- NKPD1 (NTPase KAP family P-loop domain containing 1)
- NOL7 (nucleolar protein 7)
- NUP43 (nucleoporin 43)
- PCMTD1 (protein-L-isoaspartate (D-aspartate) O-methyltransferase domain containing 1)
- PDE10A (phosphodiesterase 10A)
- PDZD8 (PDZ domain containing 8)
- PER2 (period circadian regulator 2)
- PHF3 (PHD finger protein 3)
- PIAS4 (protein inhibitor of activated STAT 4)
- PIK3CA (phosphatidylinositol-4,5-bisphosphate 3-kinase catalytic subunit alpha)
- PITPNA (phosphatidylinositol transfer protein alpha)
- PKDCC (protein kinase domain containing, cytoplasmic)
- PLEKHA1 (pleckstrin homology domain containing A1)
- PLEKHG3 (pleckstrin homology and RhoGEF domain containing G3)
- PNISR (PNN interacting serine and arginine rich protein)
- POFUT4 (protein O-fucosyltransferase 4)
- PPP1R12C (protein phosphatase 1 regulatory subunit 12C)
- PRKAR1B (protein kinase cAMP-dependent type I regulatory subunit beta)
- PTGER4 (prostaglandin E receptor 4)
- RAB3C (RAB3C, member RAS oncogene family)
- RBM27 (RNA binding motif protein 27)
- RBPMS2 (RNA binding protein, mRNA processing factor 2)
- RGL1 (ral guanine nucleotide dissociation stimulator like 1)
- RIMS2 (regulating synaptic membrane exocytosis 2)
- RNF38 (ring finger protein 38)
- RRN3 (RNA polymerase I transcription factor RRN3)
- SERTAD3 (SERTA domain containing 3)
- SESN3 (sestrin 3)
- SH3D19 (SH3 domain containing 19)
- SLC25A16 (solute carrier family 25 member 16)
- SLC25A51 (solute carrier family 25 member 51)
- SNAPC1 (small nuclear RNA activating complex polypeptide 1)
- SNN (stannin)
- SNX31 (sorting nexin 31)
- SORT1 (sortilin 1)
- SSBP2 (single stranded DNA binding protein 2)
- STAT2 (signal transducer and activator of transcription 2)
- STRN3 (striatin 3)
- SYNJ1 (synaptojanin 1)
- TBL1XR1 (TBL1X/Y related 1)
- TCF21 (transcription factor 21)
- TGIF1 (TGFB induced factor homeobox 1)
- TMOD3 (tropomodulin 3)
- TOB2 (transducer of ERBB2, 2)
- TSC1 (TSC complex subunit 1)
- TTC9 (tetratricopeptide repeat domain 9)
- TULP4 (TUB like protein 4)
- UBXN4 (UBX domain protein 4)
- USP36 (ubiquitin specific peptidase 36)
- WARS1 (tryptophanyl-tRNA synthetase 1)
- WASL (WASP like actin nucleation promoting factor)
- WDFY3 (WD repeat and FYVE domain containing 3)
- WWP2 (WW domain containing E3 ubiquitin protein ligase 2)
- ZNF287 (zinc finger protein 287)
- ZNF385D (zinc finger protein 385D)
- ZNF827 (zinc finger protein 827)

Predicted targets, score 90 to 100 (64):
- FBXW7 (F-box and WD repeat domain containing 7)
- FAM20C (FAM20C golgi associated secretory pathway kinase)
- SNX13 (sorting nexin 13)
- DMXL1 (Dmx like 1)
- APPL1 (adaptor protein, phosphotyrosine interacting with PH domain and leucine zipper 1)
- FNIP2 (folliculin interacting protein 2)
- TECPR2 (tectonin beta-propeller repeat containing 2)
- AARS1 (alanyl-tRNA synthetase 1)
- RHPN2 (rhophilin Rho GTPase binding protein 2)
- IBTK (inhibitor of Bruton tyrosine kinase)
- FBN1 (fibrillin 1)
- FXR1 (FMR1 autosomal homolog 1)
- BCAT2 (branched chain amino acid transaminase 2)
- ITPRID2 (ITPR interacting domain containing 2)
- ADAMTSL1 (ADAMTS like 1)
- FNIP1 (folliculin interacting protein 1)
- PIKFYVE (phosphoinositide kinase, FYVE-type zinc finger containing)
- DOCK9 (dedicator of cytokinesis 9)
- BTG2 (BTG anti-proliferation factor 2)
- EDEM1 (ER degradation enhancing alpha-mannosidase like protein 1)
- NEFM (neurofilament medium chain)
- CD69 (CD69 molecule)
- MAP1B (microtubule associated protein 1B)
- HPS6 (HPS6 biogenesis of lysosomal organelles complex 2 subunit 3)
- TEF (TEF transcription factor, PAR bZIP family member)
- ARRDC3 (arrestin domain containing 3)
- UGP2 (UDP-glucose pyrophosphorylase 2)
- EPG5 (ectopic P-granules 5 autophagy tethering factor)
- TMF1 (TATA element modulatory factor 1)
- RAB23 (RAB23, member RAS oncogene family)
- NEFH (neurofilament heavy chain)
- ARMC1 (armadillo repeat containing 1)
- RFC4 (replication factor C subunit 4)
- BLTP1 (bridge-like lipid transfer protein family member 1)
- DNAJB9 (DnaJ heat shock protein family (Hsp40) member B9)
- PRSS12 (serine protease 12)
- ITPR1 (inositol 1,4,5-trisphosphate receptor type 1)
- CBLN4 (cerebellin 4 precursor)
- SGPP1 (sphingosine-1-phosphate phosphatase 1)
- PTPRD (protein tyrosine phosphatase receptor type D)
- OSBPL8 (oxysterol binding protein like 8)
- DSC2 (desmocollin 2)
- DCAF6 (DDB1 and CUL4 associated factor 6)
- PCOLCE2 (procollagen C-endopeptidase enhancer 2)
- PP2D1 (protein phosphatase 2C like domain containing 1)
- GOLGA3 (golgin A3)
- UBE2W (ubiquitin conjugating enzyme E2 W)
- PPP1R37 (protein phosphatase 1 regulatory subunit 37)
- SPRYD4 (SPRY domain containing 4)
- KMT5B (lysine methyltransferase 5B)
- PPCS (phosphopantothenoylcysteine synthetase)
- B3GALT2 (beta-1,3-galactosyltransferase 2)
- RNF180 (ring finger protein 180)
- USP28 (ubiquitin specific peptidase 28)
- C31H21orf91 (chromosome 31 C21orf91 homolog)
- PTAR1 (protein prenyltransferase alpha subunit repeat containing 1)
- PPP1R12A (protein phosphatase 1 regulatory subunit 12A)
- PTPRO (protein tyrosine phosphatase receptor type O)
- MORC3 (MORC family CW-type zinc finger 3)
- MIA3 (MIA SH3 domain ER export factor 3)
- ZFC3H1 (zinc finger C3H1-type containing)
- NSF (N-ethylmaleimide sensitive factor, vesicle fusing ATPase)
- HIPK3 (homeodomain interacting protein kinase 3)
- ERGIC2 (ERGIC and golgi 2)

Transcript models since retired from RefSeq, score 80 or more (359):
XM_003432014, XM_003434524, XM_003434973, XM_003435029, XM_003639531, XM_005615545, XM_005615565, XM_005615566, XM_005616451, XM_005616530, XM_005616531, XM_005616558, XM_005616906, XM_005616913, XM_005616915, XM_005616916, XM_005616918, XM_005616920, XM_005616923, XM_005617432, XM_005617434, XM_005618187, XM_005618188, XM_005618223, XM_005618245,
XM_005618246, XM_005619241, XM_005619757, XM_005620083, XM_005620084, XM_005620762, XM_005620763, XM_005620800, XM_005621282, XM_005621919, XM_005621922, XM_005621925, XM_005621980, XM_005623010, XM_005623500, XM_005623501, XM_005623503, XM_005623504, XM_005623505, XM_005623506, XM_005623507, XM_005624201, XM_005624676, XM_005625176, XM_005626014,
XM_005626015, XM_005626153, XM_005626657, XM_005626810, XM_005626811, XM_005626812, XM_005626815, XM_005626816, XM_005626841, XM_005626996, XM_005627082, XM_005627084, XM_005627085, XM_005627538, XM_005627569, XM_005627570, XM_005627571, XM_005627846, XM_005627848, XM_005627853, XM_005627854, XM_005627859, XM_005627943, XM_005628729, XM_005628956,
XM_005628957, XM_005628959, XM_005628960, XM_005629168, XM_005629169, XM_005629173, XM_005629339, XM_005629384, XM_005629393, XM_005630111, XM_005630112, XM_005630963, XM_005630964, XM_005631305, XM_005631964, XM_005633255, XM_005633257, XM_005633287, XM_005633288, XM_005634727, XM_005635352, XM_005635626, XM_005635925, XM_005635927, XM_005636003,
XM_005636004, XM_005636006, XM_005636008, XM_005636009, XM_005636010, XM_005636011, XM_005636012, XM_005636806, XM_005637817, XM_005637882, XM_005637935, XM_005637936, XM_005637937, XM_005637938, XM_005637939, XM_005637940, XM_005638159, XM_005638474, XM_005638773, XM_005638775, XM_005639941, XM_005640037, XM_005640038, XM_005640040, XM_005640411,
XM_005640472, XM_005640473, XM_005640474, XM_005640475, XM_005640594, XM_005641161, XM_005641515, XM_005641516, XM_014106272, XM_014106283, XM_014106284, XM_014106285, XM_014106286, XM_014106287, XM_014106289, XM_014106291, XM_014106293, XM_014106294, XM_014106295, XM_014106301, XM_014106302, XM_014106303, XM_014106304, XM_014106305, XM_014106306,
XM_014106307, XM_014106308, XM_014106309, XM_014106310, XM_014106311, XM_014106312, XM_014106314, XM_014106315, XM_014106497, XM_014106605, XM_014106742, XM_014107476, XM_014107712, XM_014107993, XM_014107994, XM_014107995, XM_014107996, XM_014107997, XM_014108383, XM_014108384, XM_014108385, XM_014108386, XM_014108387, XM_014108388, XM_014108389,
XM_014108390, XM_014108542, XM_014108543, XM_014108544, XM_014108545, XM_014108546, XM_014108600, XM_014108688, XM_014108899, XM_014108914, XM_014108915, XM_014108916, XM_014108917, XM_014108918, XM_014109376, XM_014109378, XM_014109679, XM_014109680, XM_014109681, XM_014109682, XM_014109683, XM_014109725, XM_014110380, XM_014110382, XM_014110563,
XM_014110564, XM_014110566, XM_014110567, XM_014110615, XM_014110784, XM_014110785, XM_014110787, XM_014110788, XM_014110859, XM_014111060, XM_014111065, XM_014111149, XM_014111163, XM_014111634, XM_014111635, XM_014111900, XM_014111901, XM_014112077, XM_014112600, XM_014112601, XM_014112602, XM_014112603, XM_014112604, XM_014112605, XM_014112606,
XM_014112608, XM_014112695, XM_014112696, XM_014112697, XM_014112966, XM_014113092, XM_014113096, XM_014113099, XM_014113107, XM_014113109, XM_014113112, XM_014113234, XM_014113411, XM_014113961, XM_014114022, XM_014114065, XM_014114432, XM_014114763, XM_014114988, XM_014115017, XM_014115487, XM_014115525, XM_014115526, XM_014115528, XM_014115529,
XM_014115530, XM_014115536, XM_014115625, XM_014115910, XM_014116156, XM_014116157, XM_014116420, XM_014116421, XM_014116422, XM_014116967, XM_014116968, XM_014116969, XM_014117468, XM_014117469, XM_014117752, XM_014117753, XM_014117754, XM_014117755, XM_014117756, XM_014117757, XM_014117786, XM_014117861, XM_014117999, XM_014118123, XM_014118170,
XM_014118558, XM_014118559, XM_014118560, XM_014118561, XM_014118562, XM_014118563, XM_014118564, XM_014118566, XM_014118567, XM_014118568, XM_014118569, XM_014118570, XM_014118571, XM_014118572, XM_014118573, XM_014118574, XM_014119426, XM_014119502, XM_014119521, XM_014119546, XM_014119551, XM_014119552, XM_014119572, XM_014119573, XM_014119576,
XM_014120421, XM_014120548, XM_014120813, XM_014120814, XM_014120995, XM_014121015, XM_014121042, XM_014121095, XM_014121096, XM_014121097, XM_014121158, XM_014121159, XM_014121411, XM_014121537, XM_014121564, XM_014121584, XM_014121701, XM_014121702, XM_014122030, XM_014122244, XM_014122424, XM_014122446, XM_532872, XM_534280, XM_534537,
XM_535424, XM_535503, XM_535606, XM_536008, XM_536048, XM_536209, XM_536337, XM_536512, XM_537352, XM_539054, XM_540737, XM_540978, XM_541303, XM_541566, XM_541589, XM_545196, XM_545293, XM_545352, XM_545878, XM_546269, XM_546290, XM_546411, XM_546518, XM_547027, XM_843128,
XM_843331, XM_844815, XM_845041, XM_846431, XM_846737, XM_848080, XM_850902, XM_851068, XM_857127

microRNA: cfa-miR-92b
